# telomeric D-loop disassembly

Organism: Homo sapiens
Source: Gene Ontology annotations
Aspect: biological process
Evidence codes: IBA biological aspect of ancestor; IDA direct assay; IEA electronic annotation; IGI genetic interaction; IMP mutant phenotype; TAS traceable author statement

A telomere loop disassembly process that results in the disassembly of telomeric D-loops. A telomeric D-loop is a three-stranded DNA displacement loop that forms at the site where the telomeric 3' single-stranded DNA overhang (formed of the repeat sequence TTAGGG in mammals) is tucked back inside the double-stranded component of telomeric DNA molecule, thus forming a t-loop or telomeric-loop and protecting the chromosome terminus.

Genes annotated directly (8):
- RECQL4 (RecQ like helicase 4): involved in, IDA PMID:22039056; IGI with TERF1 PMID:22039056; IGI with WRN PMID:22039056; IGI with TERF2 PMID:22039056; 1 more
- SLX4 (SLX4 structure-specific endonuclease subunit): involved in, IMP PMID:24012755
- SLX1A (structure-specific endonuclease subunit SLX1A): involved in, IMP PMID:24012755
- BLM (BLM RecQ like helicase): involved in, IDA PMID:16030011; IDA (occurs in chromosome, telomeric region) PMID:19734539
- TERF1 (telomeric repeat binding factor 1): involved in, IGI with RECQL4 PMID:22039056; IEA
- POT1 (protection of telomeres 1): involved in, IGI with RECQL4 PMID:22039056
- WRN (WRN RecQ like helicase): involved in, IDA (occurs in chromosome, telomeric region) PMID:15200954; IDA PMID:16030011; IDA (occurs in chromosome, telomeric region) PMID:19734539; IGI with RECQL4 PMID:22039056; 2 more
- TERF2 (telomeric repeat binding factor 2): involved in, IGI with RECQL4 PMID:22039056; IBA; IEA

Identifier: GO:0061820
Parent terms: is a telomeric loop disassembly
